# adult spinal muscular atrophy

Organism: Drosophila melanogaster
Source: Alliance of Genome Resources disease annotations
Evidence codes: IEA electronic annotation

A spinal muscular atrophy that is characterized by progressive muscular weakness and motor disability that typically presents in the third decade of life and has material basis in mutations in the SMN1 or SMN2 genes that are required for the survival of motor neurons.

Associated genes (1):
- Smn (survival motor neuron): implicated via orthology, IEA based on SMN1 (Hsa)

Identifier: DOID:0050529
Synonyms: SMA4; spinal muscular atrophy 4; spinal muscular atrophy, adult form; spinal muscular atrophy, proximal, adult, autosomal recessive; spinal muscular atrophy, type IV
Parent terms: is a autosomal recessive disease; is a spinal muscular atrophy
